Organism: Mus musculus
Source: miEAA, miRTarBase mature

microRNAs (11):
mmu-miR-10b-5p mmu-miR-5135 mmu-miR-466i-3p mmu-miR-804 mmu-miR-3089-5p mmu-miR-339-5p mmu-miR-128-3p mmu-miR-10a-5p mmu-miR-1195 mmu-miR-706 mmu-miR-672-5p

microRNA set: Sox7
